Gene set: CALY
Species: Homo sapiens
Database: Harmonizome dataset Pathway Commons Protein-Protein Interactions
Description: calcyon neuron-specific vesicular protein. The protein encoded by this gene is a type II single transmembrane protein. It is required for maximal stimulated calcium release after stimulation of purinergic or muscarinic but not beta-adrenergic receptors. The encoded protein interacts with D1 dopamine receptor and may interact with other DA receptor subtypes and/or GPCRs. [provided by RefSeq, Jul 2008] (NCBI Entrez Gene Database, 50632)
Link: http://www.ncbi.nlm.nih.gov/gene/50632
Set type: interacting protein
Association: protein-protein associations from low-throughput or high-throughput protein-protein interaction data
Measurement: association by data aggregation

Genes (1):
DRD1
